Organism: Rattus norvegicus
Source: Rat Genome Database disease ontology annotations
Evidence codes: ISO sequence orthology

Genes annotated directly (2):
- Cyp2c6 (cytochrome P450, family 2, subfamily C, polypeptide 6): treatment, ISO PMID:25239277; ISO PMID:31222084
- Ptx3 (pentraxin 3): severity, ISO PMID:30275011

Further genes annotated to more specific terms (38):
- Tlr2 (toll-like receptor 2)
- Il17a (interleukin 17A)
- Cd209d (CD209d molecule)
- Itih4 (inter-alpha-trypsin inhibitor heavy chain 4)
- Cybb (cytochrome b-245 beta chain)
- Cd1d1 (CD1d1 molecule)
- RT1-Bb (RT1 class II, locus Bb)
- Chia (chitinase, acidic)
- Itgam (integrin subunit alpha M)
- Dennd1b (DENN domain containing 1B)
- Ccr6 (C-C motif chemokine receptor 6)
- Vegfa (vascular endothelial growth factor A)
- Mbl2 (mannose binding lectin 2)
- Fgf2 (fibroblast growth factor 2)
- Tnf (tumor necrosis factor)
- Chit1 (chitinase 1)
- Cd274 (CD274 molecule)
- Plat (plasminogen activator, tissue type)
- Elane (elastase, neutrophil expressed)
- Tlr9 (toll-like receptor 9)
- Tlr4 (toll-like receptor 4)
- Icam1 (intercellular adhesion molecule 1)
- Il1b (interleukin 1 beta)
- S100b (S100 calcium binding protein B)
- Ccl2 (C-C motif chemokine ligand 2)
- Cftr (CF transmembrane conductance regulator)
- Ccr2 (C-C motif chemokine receptor 2)
- Cxcr3 (C-X-C motif chemokine receptor 3)
- Il1a (interleukin 1 alpha)
- Ighe (immunoglobulin heavy constant epsilon)
- Tnfrsf1a (TNF receptor superfamily member 1A)
- Ager (advanced glycosylation end product-specific receptor)
- Ephb2 (Eph receptor B2)
- Ccr1 (C-C motif chemokine receptor 1)
- Ccl20 (C-C motif chemokine ligand 20)
- Pdcd1 (programmed cell death 1)
- Ccl17 (C-C motif chemokine ligand 17)
- RT1-Db1 (RT1 class II, locus Db1)

Disease: Invasive Fungal Infections
Mycoses which manifest as infections of deep tissue or blood.
Identifier: DOID:9006058
Synonyms: Invasive Fungal Infection; Invasive Mycose; Invasive Mycoses
Parent terms: is a fungal infectious disease
Child terms with annotated genes: invasive aspergillosis (35); Invasive Candidiasis (4); Fungemia (4)
